Organism: Homo sapiens
Source: miEAA, GO Annotations indirect mature

microRNAs (130):
- hsa-miR-6867-5p
- hsa-miR-4726-3p
- hsa-miR-619-5p
- hsa-miR-3178
- hsa-miR-508-5p
- hsa-miR-5089-5p
- hsa-miR-363-3p
- hsa-miR-20b-5p
- hsa-miR-6764-5p
- hsa-miR-3679-3p
- hsa-miR-1178-3p
- hsa-miR-6512-3p
- hsa-miR-4430
- hsa-miR-5698
- hsa-miR-4286
- hsa-miR-6513-3p
- hsa-miR-662
- hsa-miR-34a-5p
- hsa-miR-6777-3p
- hsa-miR-93-5p
- hsa-miR-8085
- hsa-miR-5586-3p
- hsa-miR-484
- hsa-miR-3934-5p
- hsa-miR-4325
- hsa-miR-4639-3p
- hsa-miR-143-5p
- hsa-miR-4772-3p
- hsa-miR-4707-3p
- hsa-miR-4662a-3p
- hsa-miR-4635
- hsa-miR-660-3p
- hsa-miR-6787-3p
- hsa-miR-3140-3p
- hsa-miR-891a-3p
- hsa-miR-26b-5p
- hsa-miR-3155b
- hsa-miR-6846-5p
- hsa-miR-320a-3p
- hsa-miR-376a-3p
- hsa-miR-7158-3p
- hsa-miR-1228-3p
- hsa-miR-6746-5p
- hsa-miR-764
- hsa-miR-661
- hsa-miR-6499-3p
- hsa-miR-17-5p
- hsa-miR-32-5p
- hsa-miR-6747-3p
- hsa-miR-125a-3p
- hsa-miR-4694-5p
- hsa-miR-6860
- hsa-miR-19b-3p
- hsa-miR-367-3p
- hsa-miR-8062
- hsa-miR-4465
- hsa-miR-6805-5p
- hsa-miR-4324
- hsa-miR-196a-3p
- hsa-miR-6720-5p
- hsa-miR-3652
- hsa-miR-6731-5p
- hsa-miR-7703
- hsa-miR-574-5p
- hsa-miR-6829-3p
- hsa-miR-939-3p
- hsa-miR-3135b
- hsa-miR-1915-3p
- hsa-miR-455-3p
- hsa-miR-3155a
- hsa-miR-519d-3p
- hsa-miR-1976
- hsa-miR-766-3p
- hsa-miR-504-3p
- hsa-miR-548s
- hsa-miR-619-3p
- hsa-miR-3157-5p
- hsa-miR-5693
- hsa-miR-6836-3p
- hsa-miR-6790-3p
- hsa-miR-19a-3p
- hsa-miR-122-5p
- hsa-miR-5001-3p
- hsa-miR-6778-3p
- hsa-miR-4435
- hsa-miR-361-3p
- hsa-miR-3187-5p
- hsa-miR-3187-3p
- hsa-miR-544b
- hsa-miR-4722-3p
- hsa-miR-4680-5p
- hsa-miR-6727-3p
- hsa-miR-548e-5p
- hsa-miR-378a-5p
- hsa-miR-6736-3p
- hsa-miR-145-5p
- hsa-miR-640
- hsa-miR-1297
- hsa-miR-4701-5p
- hsa-miR-5571-5p
- hsa-miR-1911-5p
- hsa-miR-92b-3p
- hsa-miR-6840-3p
- hsa-miR-612
- hsa-miR-588
- hsa-miR-92a-3p
- hsa-miR-3191-3p
- hsa-miR-6849-3p
- hsa-miR-3934-3p
- hsa-miR-8086
- hsa-miR-6791-3p
- hsa-miR-6506-5p
- hsa-miR-26a-5p
- hsa-miR-25-3p
- hsa-miR-203b-3p
- hsa-miR-4755-3p
- hsa-miR-1304-3p
- hsa-miR-129-5p
- hsa-miR-6821-3p
- hsa-miR-20a-5p
- hsa-miR-744-3p
- hsa-miR-4455
- hsa-miR-1285-3p
- hsa-miR-1200
- hsa-miR-6890-3p
- hsa-miR-106b-5p
- hsa-miR-4279
- hsa-miR-6848-5p
- hsa-miR-7851-3p
- hsa-miR-5189-5p

microRNA set: regulation of interferon-beta production (GO:0032648)
